Gene set: Parenchyma (part 1 of 2)
Species: Homo sapiens
Database: Enrichr library Jensen TISSUES
Set type: genes or proteins expressed in a tissue or cell type
Resource: http://tissues.jensenlab.org/

Genes (5163):
LMNB1, CD81, SETD5, SLC35B1, MRPS10, RBM14, BCL2, GALNT2, RDH11, SLC16A3, C12orf76, MSL1, ZMYM5, POFUT2, SNX4, FH, KLF2, UBE2G1, PHIP, SEC23A, PSMD13, EMC3, ETHE1, BTN3A2, CASD1,
RTN3, TUSC2, NHP2, RAB33B, CEBPD, M6PR, SETD2, UTP6, DYNLRB1, CHRNB2, PDCL2, FBXW11, NSFL1C, FPGS, RYK, KCTD3, SAMD9, YTHDC1, SRSF3, USP12, INO80B, CYB561D2, GET1, SAMD14, CHCT1,
MGAT4B, SULF1, KIF5B, ECM2, EIF2S1, TWF2, F3, BTF3L4, BCAP31, SOX15, ETF1, LENG8, ZNF646, RIPK2, RPS6, SMG1, RTF1, PSMD1, VPS28, GRB10, MINDY3, COL5A1, ATP6V0E1, EP300, MACF1,
PPP2R1A, NPR2, JTB, STC2, NPAS3, LYL1, NDUFAF5, RPP38, NPEPPS, MRPL52, AGPAT1, ANKRA2, ARHGEF12, ANKRD42, AGPAT5, SNX2, MSRB2, INTS13, OAZ2, NCOA4, RPS25, XPO5, NOAZFP, SEL1L3, ATG3,
CREB3L2, POLR1D, RMND1, UBE2E2, EXOC1, COMMD9, SNAP23, MAF, R3HCC1, SNW1, CCDC59, MEAF6, CD47, SACM1L, SACK1D, NUP43, CCL7, TCF4, SPOCK3, KRTAP3-2, RAB3GAP1, TARBP1, CCDC90B, SOAT1, PMPCB,
GNG12, ZNF212, ASIC4, FBXL3, TRAK2, HEXIM1, PPP6R1, CNPY3, RPL17-C18orf32, CTTN, GOLGA5, MYL12B, GON7, PDLIM7, SIAH1, STK3, TMX3, EIF4A3, MAP1B, MED29, TEDC1, CNPY2, TMED5, TMEM131, BCL2L1,
COL1A1, PSMA1, AHCTF1, LXN, ENOPH1, PTP4A1, C10orf95, MIB1, MTARC1, EPHX1, DPY30, FAP, P3H1, ADAM32, PPP3CA, TRIOBP, IWS1, GRSF1, MSH3, ZNF181, ARK2N, SMTNL2, RNASEK-C17orf49, CNTNAP1, COPS2,
CFAP68, DHCR7, COLGALT1, HADHB, TBC1D10A, ADAMTSL3, PFKFB4, IQGAP1, IRGQ, COMT, C1orf122, NOP10, DYNC1LI1, CGGBP1, HECW1, LCN2, AASDHPPT, ZBTB9, RABAC1, SLC14A1, RPS23, SRI, BLVRB, MTPN, HIF1AN,
RPS19, ICAM1, DLD, AMN, DAB2, COL5A3, UBAP2, KEAP1, NUP50, ARHGAP44, SIRT2, CDC16, JAG1, IER5, PDLIM1, PSMD4, RBP4, P2RX2, RPS16, EIF4EBP1, CCDC85A, MAPKBP1, EFNB2, NXN, DOCK11,
ARL5A, IGFBP2, PKM, TRIM27, FBN1, SUSD5, CD58, KLHDC3, CEMP1, BPNT2, CNTRL, NOLC1, BRMS1L, SLC66A2, MEA1, AP5S1, IL1B, FRMD5, ATG9A, ZNF721, ZNF579, LBX2, NDUFS2, FYRD1, ARPC1A,
DDX5, MNDA, POLR2H, ZNF813, NFIB, PPP1R13B, MED13, MTHFD2, YPEL5, CYP4F12, UFSP2, ZMAT3, CCN2, NUDT12, MYO9B, SRGN, DRC2, SPTBN1, RGPD6, SEC24D, TTC19, MCC, IBTK, SEM1, ZNF574,
MAPK12, CDC42, AHSA2P, ZSWIM8, HLA-DMB, EBP, DYNLT3, ANAPC10, ELAC2, GCLM, SLC39A13, RRAGA, HSP90AA1, OR5T3, PLIN2, METTL5, NFKBIL1, FBXL7, COASY, TP53, HROB, MPST, PLP2, RPS11, SH2B2,
TAF15, SERINC1, ZGRF1, NCK2, AEBP1, CUL3, SARNP, NUDCD1, NIT1, CPM, UNC119, CYP51A1, SURF1, ETS2, RIN2, NRSN2, BCAR3, ATP5MK, NR2F2, KATNIP, SLC35E2A, SRL, RNLS, PSMD6, LTBP1,
PPP3CB, PRDX5, AP2B1, ZC3H15, DDX18, CALR, PIGO, RPL15, TMF1, PVR, LAMP2, PPP1CB, NPM1, SNX22, SMARCA2, PSMD7, MRPL47, CSNK1E, MSANTD3-TMEFF1, ZNF704, DR1, NAPA, MORC2, UBE2Q2, MICOS13,
FIP1L1, PSMG1, RAB3GAP2, EIF1, TWF1, CRCP, SNHG32, FLII, CD2BP2, SNX10, DRG1, U2AF2, ATP5MF, ZFAND4, CRISP3, PGRMC1, YIPF5, ASH2L, PITPNM1, ATP6V0D1, WASHC3, SLC43A3, TMCO1, EPAS1, INHBA,
RPAIN, MMGT1, HSPH1, EIF4E, HP1BP3, HEBP2, TMED9, TCOF1, UBA3, RNASE1, USP33, MYH10, UNC45A, MSI1, HPCAL1, FHL1, SPTAN1, COX6C, AGPAT2, ST6GAL1, WASF2, TSKU, PHPT1, SNF8, DAZAP1,
SNRPC, GTF3C1, TMPRSS11A, FAHD2B, NFATC4, USP15, KIF4A, PLEKHH2, G0S2, MAP9, TAX1BP1, ZNF581, ATF4, SF3B6, POLR2J, INTS10, RECQL, DNAJC2, ASL, BTN2A2, ARL8B, CYP27A1, NAMPTP1, ANO8, SYF2,
CCDC9, EIF3A, ERO1A, ADCK2, MGLL, PTBP1, PBX2, ADIPOR1, CFB, UBXN4, MAP4K4, C6orf62, Q9UHT3, AGXT2, EHD1, SFXN5, KLF10, CCT6A, MYC, WBP1L, SEPTIN10, ATRAID, LRP11, GCA, ASPM,
ZNF91, COL11A2, SH3BP4, FLYWCH2, TRA2B, ZWINT, BBX, SPARC, HRNR, FAM20B, FAM184A, C1QTNF6, C5orf15, RARS2, ERP29, CHD8, ASAP3, STAT5B, ZFP64, MED4, KRT8P11, MFAP2, SUPV3L1, MCM7, OVOL3,
STX8, PRKACG, TECPR1, SLC24A4, DEGS1, MEPCE, CIDEB, TLK1, LMBRD1, SSR1, RPS29, UBXN2B, HSP90AB1, HNRNPM, ARF3, SNRPB2, BAG1, CBX1, PRKAR1B, TMEM140, PHF21A, PEF1, SUCLA2, DVL1, HDDC2,
PDHA1, KIAA1191, LRRC58, AHNAK, FLNB, EIF3F, RIMS1, TSHZ2, WDR1, SGSM3, SELENOS, DDX24, NDRG3, ERF, TTBK1, B3GLCT, LUC7L3, SSH1, FNBP1L, VKORC1, PPIF, N4BP2L2, HTR4, ATP13A2, CCDC47,
NOL12, TBL1XR1, ATF6, HDAC1, LHFPL2, HNRNPU, ABHD3, ANXA6, FIBP, DUOX2, JSRP1, DDX60L, REM1, SSRP1, ZMYND11, MYL10, LRRC39, BEX3, TGM7, TCEAL9, PDIA6, PER1, ADD1, OCIAD1, CS,
PHLDB1, UNC50, SRSF2, DUSP3, DGKD, POTEF, TMEM14A, MAGOH, SOD2, STAT1, UBTF, MYO9A, DDRGK1, IRF2BPL, CASP6, FOXJ2, LPGAT1, CEACAM19, STOM, PDIA3, ART1, TOPORS, DNAJC25, PSMA4, MON2,
RAD52, CIMIP2A, SLCO1B1, HADHA, HDGFL3, RAB11FIP3, NECAB1, TTC33, VPS51, IFI6, FKBP15, ECSIT, CHP1, GTSE1, CEP20, KIF1C, YWHAB, S100A13, ERBIN, DUSP6, ZNF385A, GRB2, MCCD1, ITM2A, PSMC2,
AMOTL2, CAPS2, ARHGAP22, ECHS1, SPATA16, HNRNPA0, HAT1, GRHPR, FBXL14, ARHGEF6, USP22, MRPL3, SERF1A, PSMC6, SF3A1, TM4SF4, TCF3, GNA14, CDR1, FKBP14, LYSMD4, UBE4B, CDK8, ETFA, TSC2,
MUC3A, VPS4B, FOLR1, ERCC1, LOX, SAP18, ANXA4, SLC38A10, EGFL8, RPL41, DDX46, DDOST, SRP9, USB1, TALDO1, PID1, TPGS2, DHX30, TNPO2, STOX1, LRPAP1, NGFR, ATP5PD, ADAMTS19, EXOC7,
COG1, ALDH6A1, SNX32, AWAT1, MROH9, DDX27, C5orf24, ATP5MC3, BRD2, PTDSS1, MRPS26, ACTL8, SH2B3, FABP5, RNF31, BMP1, C3orf18, STIP1, ACTR1A, SETD3, TMEM130, AKAP8L, TRIM7, TUBGCP5, MKNK1,
PTPRF, JPT1, CYB5B, ALS2CL, BSG, NDUFB3, TRIM16L, KMT5C, TSPYL1, MBD1, KGD4, TMEM123, SHLD2, FTH1, NPLOC4, KCNAB2, UBE2E1, ENTR1, ESYT1, MRPL17, PIN4, SLC25A13, HDGFL1, MLH1, TNPO1,
PKD2, SARAF, SLC25A5, RAI14, IMMP2L, DAB1, PLSCR1, FAM174C, DDX1, NAA16, SLC26A9, SDC2, MICU2, DCAF6, MRPS14, HCFC1, FUT3, KHDRBS3, ZNF629, SF3A3, BRWD3, MT4, ALDH4A1, SUB1, CIAO2A,
LRCH4, CIMIP2C, GUCY1A1, CC2D1A, GRAMD2A, KDR, PSMG2, DERL1, RBM23, FKBP1C, CCNB2, UBIAD1, DOHH, EGFL7, CRMP1, RRAS2, NOMO1, MRPL41, NARF, CKS2, FERD3L, PDCD10, TMEM204, WIPF2, CSF1,
ATP6AP1, PCNA, GNB1, TNFRSF12A, PBXIP1, P4HA2, NDUFA6, DECR1, LSMEM2, SERPINE2, LRRCC1, MARCKS, TARDBP, UHMK1, PSME1, ARHGEF25, SET, ZNF326, TRIM63, IDH2, TCEA1, FAM193B, NIPA2, MPV17, GPR153,
NOL6, TPD52L2, ARPC2, BMP2K, VCAM1, GCC2, PNRC1, STAT3, MTCH2, DNMBP, MRPL22, JUP, LPA, LIPJ, SRP68, RNF167, CUBN, NUPR1, IL7, MXRA7, NOTCH2NLA, AMZ2, SNRPE, HOXC11, SLAMF7,
RPS8, TYMS, PMP2, STX10, NCKAP1, SLTM, NEDD9, KIF21A, MIMS2, PLOD2, TBK1, ARK2C, C11orf24, REV1, RCSD1, FAT4, GBP4, BMP6, PHC1, RBIS, HAMP, SPPL2A, NAA38, DKK1, CTSH,
TSLIG2, TOMM40, RAB5C, PROCR, UTP23, CLK3, PLIN3, ATP11B, RTCA, MYRF, EIF4A1, PRXL2B, SLC1A5, RASGRP2, TNFAIP3, PSG1, PPP2R5E, MFSD1, PSMF1, CTSA, PITPNB, GNAS, DGUOK, INTS3, ZFAND5,
PSPH, AP3D1, SLC39A6, RBBP6, ZNF440, RGPD8, CTR9, LAMP1, SLC25A1, ITGA9, MED28, TPMT, SMC1A, SRSF5, KDM4B, ATP13A3, PSMD11, PI4KB, EFNA1, PSMB7, GOLM2, KANK3, PPA2, XPO6, PPP2CA,
C14orf119, COPA, TOR1AIP2, NME7, SYN1, LRRC37A3, SPATS2L, SEC24A, TMED2, BTBD6, CLIC4, GOT2, OGFR, SF3B5, EFEMP1, TUT4, CMTR1, SRSF9, SNRNP48, RSRP1, PTPN12, ASS1, RP2, PHLDA1, DNAH3,
HPS6, TM4SF1, GTF2F1, DNAAF2, HPRT1, HK1, TMA7, DENND5A, EPRS1, DYDC1, RETSAT, WNT3A, CLIP1, OAZ1, ARPIN, MRPL53, FAM174A, CCL2, TET3, ARMC6, CD99, ACTR6, PTRHD1, KHDRBS2, MRPS27,
ARSK, ITGA3, CALM1, MRFAP1, TENT4A, GSK3A, CLUH, CYBA, IFI35, ACADSB, ALDH18A1, RPL37A, ZC3H11A, CARS2, BUD31, MMRN1, CLK2, RIPPLY3, ARFGAP3, CYSLTR2, CSRP2, BAG3, HMGN3, PSMA7, RPS15,
PRELID3B, BCAS1, LPAR1, RBM3, TK2, ATG101, ZBTB38, NABP2, GNG4, COX4I1, UBE2D2, NPR1, AKAP4, UBE2Q1, GADD45A, TMA16, EP400, TCEAL1, ADAM9, MYL12A, PSAP, CRIP1, RSPH10B2, RANBP1, UROD,
DUSP10, SUPT16H, SGCD, TSPAN2, RBM10, GPATCH4, ZNF419, FEZ2, TM6SF2, ZC3H7B, UNC13A, CDKN1B, IFRD1, BNIP2, TIMM21, SMC4, SYT13, MUS81, PTPN9, ZC3H4, PRPS1, ZFAND3, ZNF207, KIF23, C1RL,
TMED1, MYH7B, EIF3H, TPX2, EDEM1, NBEAL2, CLSTN1, NCF2, SDR39U1, H4C9, YES1, PDE5A, GPI, CORO1C, POLE3, KLF9, FXR1, RSRC2, PRUNE1, SLC8B1, TSPAN3, SAA1, DDR1, TRAPPC2L, ANKRD13C,
GRAMD2B, UTP14C, IFT80, SPATA7, RTL6, UBAC1, TRIB3, CDK2AP2, NXPH4, ANKRD24, NRBP1, RPN2, GNPDA1, HLA-DQB1, ADCK5, GPC5, CRELD2, PNRC2, SGCB, ATP6V0B, CLASP2, CTCF, EHD4, UBE2L3, COPS4,
RABL6, LGALS3, MAGI3, DCP2, POLR2B, IRX3, DMTN, PNMA1, GBE1, FBXO5, PPP1R2, ERAL1, FAM81B, KIAA0930, RTKN, ABHD14B, FBXW8, TGFB2, SRSF4, COL6A1, IRF2BP1, RBM7, LIMS4, DHFR, KPNA3,
SEMA5A, CDRT15, LDOC1, ARL3, DAD1, FARSB, LAMTOR1, THOC7, HIPK1, PTP4A2, F5H5A5, NDUFAB1, SCP2, TNKS2, PLOD3, PEX3, MYH14, ERG28, SPATA20, ASPHD1, MDM4, ALK, FUT7, HADH, RPS3,
HNRNPA3, RPL11, FADS1, ZNF28, TPR, IFFO1, CHST9, NKAIN4, MEGF9, RBM25, COX11, MAGED1, SNAI2, HMGN1, MAPRE1, WDR77, LRRC8A, PEBP1, APP, TMEM87A, BTG1, CDIPT, METTL15, ALCAM, EIF4G1,
CDK16, ABITRAM, NBEAL1, SPNS1, CD59, DENND4C, ODC1, BAZ2A, WBP11, CLDN15, TSN, EVA1A, GH2, COX7C, MED10, BAZ1B, LIPE, ZNF816, RPA3, GFPT2, ID1, ZDHHC7, SUN2, RWDD1, DAAM1,
RPUSD3, PDCD6, UNC13C, CABIN1, ADGRL4, TAF6, LSM12, SLC25A18, HMG20A, MOGAT3, PBK, TPP1, CUEDC2, GABARAP, CRYL1, MFN2, GBP7, C1orf52, FOXO1, SH2D3A, SEL1L, PRRX1, MAP2K5, APOL1, GSTO1,
PSMD3, TXN, PTPN13, EDRF1, GLIPR1, HTR6, UBXN6, JUN, PIP4K2B, PDGFC, KLF16, ZFC3H1, TRIM38, SEC14L1, SPON2, PPP6R3, TRAPPC3, TGFBR2, GRPEL2, PRDX4, NOTCH4, PLXND1, WDR83OS, ARF1, SDHC,
BRI3, WDR13, GNRH1, DYNC2I2, TGOLN2, NOL11, CYP4F2, NPRL2, FOXN3, SHC1, CEP85L, COMMD2, COPS9, GNPAT, SLC35A5, ANKS1A, ZNF594, TPRKB, PCNP, UBXN11, CCND1, FGF13, SPG7, ZNF462, HMMR,
NYAP2, GGCT, CCDC28B, COPE, AC115618, HP, PLEK2, WASHC4, GLG1, MSN, COL1A2, VHL, PUM1, AP2M1, GFUS, TMEM263, RUSC2, SF1, APOC2, SEPTIN5, PUS7, CCDC83, MFGE8, TADA3, FBRS,
PTPRA, PLA2G2C, PAMR1, E7EML2, RIGI, CCNI, DNTTIP1, ZFP69, ATP5F1B, EIF3L, NELFE, CHKA, MAP4K5, RUSC1, AVPI1, LRRFIP1, KIF13A, IRAK1, KRT24, SCNM1, SH3GLB1, PPP1R12A, UBE2M, TNFRSF10B, PRPF39,
HOXB-AS3, PPP1R11, NUMBL, LIN7C, TMEM92, SKP1, COX5A, SRF, BTN3A1, FN1, SLC39A10, EIF3B, LGALS3BP, NUP107, CHST15, UBE2A, SGSM2, PTGFRN, RPLP2, MT3, TMTC1, PCGF3, CYP2A7, CWC22, EEIG1,
CA14, 61E3, FCGRT, STT3A, SPMIP5, MRPL40, CHAC1, MTMR6, POU1F1, FAM32A, JMJD6, LRRIQ1, RPL37, CAB39, CASP8, NT5E, WNT10B, RBBP4, ANXA7, MRE11, GDI1, SBNO1, MSTN, PIK3C2A, NISCH,
SLIRP, BTAF1, ZMIZ1, PPP1CC, NECAB3, CNP, NIPAL3, COPS3, UCMA, PGD, CHD4, RAB34, RXRA, NAA10, GNPTAB, UQCRB, PPP2R5D, RGPD5, PCSK1, COPS5, ZNF652, RPE, NUMB, MPPED1, CALCA,
DGKA, PPIB, PCYOX1, CDK10, MRPL37, MTIF2, LGMN, PRR4, COL13A1, SRRT, AMPD2, CTNND1, PIGR, OPTN, SRSF6, ID4, HINT1, CSNK2B, HEMGN, PLPBP, RNF44, CISD1, SEPTIN2, GATM, JAK1,
MRPL24, MPC1, DCTN6, FOLR3, QARS, PLXNB2, ZNF609, SNX27, SUSD6, SWAP70, COG6, ENO1, FKBP3, CTNNA1, CAPN1, RAB3IL1, F11R, CNDP2, RARS1, DRAP1, DNAJC24, USP24, SATL1, TNNT2, ZNF444,
SLC25A22, MCCC1, SLC75A1, DENND4B, ZNF219, EXOC4, DIRAS3, TSC22D3, LMO4, TPM1, ST6GALNAC2, ARGLU1, LTA4H, ZMYM2, SLC2A1, SETD9, PSMA2, SYPL1, RPS27L, SESN1, UQCRH, TP53I3, RALY, CCDC8, FAM133A,
PRR7, KRT8, NDUFV1, CCDC25, BBOF1, ADAMTS15, ARHGAP1, NDUFA8, CMC2, RPL35, PALLD, NAA50, RAG2, SCNN1A, MCTS1, TMEM43, PTGS1, DPP8, ANKRD11, CXCL12, MDH1, SERBP1, DHRS9, DCTN1, XRCC3,
EXT2, SRPRA, SSX4, HSPBP1, DDX54, RAB6C, UBE2J1, FRA10AC1, MOCS2, MAGT1, DPM1, SMARCD1, LIMS1, REG3G, ARHGAP4, CDC42BPA, DGCR2, MARF1, ABCC1, ZCCHC9, COMMD3, CDK1, GET4, CD151, CLPX,
OSBPL8, ZNF337, CRIP2, BAG6, TRAF7, CAT, KCNN4, KCTD9, UBE2Z, UBP1, PPP6C, ATXN2L, SUCLG1, FAU, DSEL, CNOT2, RPL10, PAGE3, GALNTL6, REXO2, IL17RA, WIPI2, JADE1, NDUFS5, EFNB1,
C17orf75, LOXL2, CIRBP, LAMA2, PPP1R8, MRM2, ETV7, FKBP9, PDLIM5, ITPK1, MAP3K12, CBS, GLI3, ATP5F1D, MGST3, CD63, CYB5R5, DDX21, GNAI3, ASPH, ACADVL, CERKL, PRTFDC1, SLC39A1, RAB40B,
SRM, NUDT4, C9orf85, SEC61G, C1orf174, LARP1, GGA1, AKIP1, ZMYM6, MTERF3, NPPA, OCA2, RRS1, UCHL3, CYP2A13, KIFC3, POM121C, SPOCK1, ASNS, NFYB, QRICH1, ACLY, SAE1, HSD17B4, WDR12,
TUBG1, SEMA6A, URI1, COPS7A, TP53BP1, PRKCI, SUMF2, MTSS2, NHERF1, FYB1, STRA13, IVNS1ABP, SMAD6, SMARCE1, ACVR1, RBM8A, TMEM50B, EIF3M, ORMDL2, JCHAIN, ATP5F1A, MSH5, FDFT1, TWSG1, RAD54L,
DNAJC13, HSPA12B, ERC2, RING1, ATMIN, PPIG, SPTLC1, PLAUR, TARS3, MARCHF4, RNF114, POLR3H, ARF4, BTG2, PUF60, SCN10A, FAM111B, NDC80, RPL27A, PMPCA, UGDH, PITPNC1, ZNF562, PAAF1, RAP1A,
MOBP, IER3, SCYL1, TSLIG3A, PDIA4, FDPS, NR2C2, CARM1, USP4, MPZL1, RPS7, EML4, EPM2AIP1, CPSF7, U2AF1, LAPTM4A, POLR2G, ILF3, NR2F6, ELOF1, ZNF385B, BIRC5, CHRDL1, HDAC8, MOB4,
THAP12, SKIC3, B1H0U8, SIX3, LCP2, VPS4A, CKS1B, AGAP3, HTT, HOXB3, RAB7A, TSPO, ASAP1, TRIM37, CD9, DSG2, NUAK1, MAOA, FAF2, FANK1, YY1, ZMYND10, CCN1, PGRMC2, PPHLN1,
CCDC62, UTP3, RAP2B, AKIRIN1, MAP4, GTPBP8, HIP1R, NOM1, CGAS, FEN1, DPY19L4, H2AC11, ZNF551, RUVBL1, SCN1B, INPP5A, DACH1, LBR, EPHB3, IMP3, SLC16A1, RPS17, CENPK, IGF2R, KRT17,
CANT1, MZB1, TST, CNN3, LMAN2, FAM3D, UBN1, MUC19, EAF1, PSMC3, FBH1, POLR2J3, RASEF, FUBP3, MYH9, SLC38A1, NKAP, PSMA3, MFAP1, UQCR10, TAF7, ISOC1, SEMA4A, DNAH17, YBX1,
CRAT, WWC1, CRISPLD2, COPRS, SHMT2, PPARA, CAMKK2, UHRF2, KIDINS220, NFAM1, HNRNPAB, TOMM7, PDLIM3, NR2F1, MATCAP2, FUBP1, TMSB4X, SCPEP1, NOB1, TRIM13, AURKA, CAPN2, GPR27, WDR26, TSPYL5,
AIMP1, ADNP, APEX1, SFXN3, PLEKHM2, CYCS, CNIH4, PDAP1, RARRES2, ASXL2, PYGO2, SEPTIN11, VPS26A, AFG2A, PDZD9, NAT10, ZUP1, XPO7, PRDX3, CXCL3, TBC1D4, TXNRD1, NTAN1, RAB6A, TGFBI,
ICE1, TMEM183A, GP1BA, ETFB, BCL2L13, SCOC, OLA1, RPS15A, HMGA1, LMTK3, INSIG1, ZNRF4, GNS, MTREX, PLPP1, KDELR3, LAMTOR2, RCN1, ANAPC13, CZIB, CD248, SRRM2, COQ9, RHEB, ITPRIP,
GYG1, COA4, KDM2A, KAT2A, MOAP1, TM9SF3, SYT14, PAN3, HAUS6, CLDN1, SLC34A2, HEBP1, SEC24B, PSMD5, STMN1, ADAM10, YIPF3, NCBP2, LDB2, PABPC4, DNAJB4, BAHD1, NEIL1, SFPQ, HSPA1B,
BFAR, CHMP5, HEXB, ANKRD2, IPO7, PFN2, BTD, RBM12, NRP1, AMIGO2, ADAMTS1, DOCK7, KCTD7, ENOSF1, CDC25B, USP1, GATA6, EBAG9, PIEZO1, FTO, WTAP, MCM3, SATB1, HECTD1, ELOVL5,
CD46, VCL, C1S, PGAM1, SECISBP2L, NFE2L2, PLEC, FAM53C, PELP1, SORBS3, RSPH10B, OCSTAMP, SLC22A9, RBCK1, RANBP3, TMEM165, RGPD3, TSR1, ATP13A1, CAPZB, DENR, ITIH2, GLP1R, NFKBIZ, CYP1B1,
GLOD4, PRPF38B, SULT1C3, CDR2L, ERLEC1, GALNTL5, ERGIC3, CELF4, DDX47, PMCH, CREB3, BAMBI, EDIL3, RRAGC, RWDD3, AKTIP, PLEKHJ1, IPO5, DGCR6, DYNC1LI2, PPIL4, TIGD5, SNRNP25, PDS5A, TCF20,
IBA57, CSNK1D, LOXL1, RPL34, MFRP, RPL14, RAP1GDS1, ZDHHC19, HECTD3, IMPDH1, KIFBP, BPHL, CILK1, MAP2K2, KTN1, RTBDN, MBD2, NOP2, BUB3, YLPM1, MARK4, RBMS3, CYBC1, SNRPD1, GAPVD1,
BCAS2, CLTCL1, LAMA5, PIP4K2C, PPIC, TNS2, ACVR2A, RNF6, LSM4, RAB35, ZNF624, CLIC1, CDH5, HSD17B11, CNPY4, PLEKHA7, MATR3, SUZ12, MDM2, ARHGAP26, BANF1, CEP55, DYSF, RPL9, SH2D4A,
EXOSC7, NAP1L4, TUB, PSD4, LDHA, MAB21L4, HSPA1A, MMP1, ZNG1F, BHLHE40, ERI1, NDUFA11, GNL2, SLC7A6, SUMO4, EMP3, BZW2, FAM229B, MRPS11, PTCD1, ARL4D, PAK1IP1, GATD3, TMEM59L, HERC4,
XRCC1, ZNF485, RARA, ZBED5, PSMD9, OAT, PRSS54, NT5C1B, PROSER2, MTHFD1, CXCL6, STAG2, RNF126, RANGAP1, SHKBP1, ZNF623, TAF9, SMAD2, PYM1, EIF4B, ABI1, SCO2, FAM8A1, IGSF5, MND1,
ATG12, POLDIP3, SLC22A7, TFAP4, BACE1, UBE2F, POU6F2, RCBTB1, KCTD12, NSD2, HLA-E, ESYT2, PRKACB, TLK2, MTIF3, CYFIP2, ASAH1, ACIN1, FOXC1, CDK5, NAP1L1, TICAM2, CCT3, TMX1, SNRPB,
C1orf56, EML6, TIMM44, DPM2, HJURP, PGK1, SSBP1, KDM4A, GAR1, SNAPC1, GABRR2, NIPSNAP1, RRM1, ENTREP3, VAMP2, GPX1, CBX2, TM9SF2, WSB1, ABCD3, ZNF573, SPANXD, DGKE, SANBR, CASK,
LAMB1, OLFM4, PACSIN2, AP2S1, CTDSP2, UBE2L6, ZNHIT1, ADIPOR2, SH3GL1, NARS1, EFCAB14, P4HB, LGALS9, PPP4R3A, EXOSC9, NECAP2, COL4A2, PRR13, EDF1, WAC, PTPN2, TIMP1, UBE4A, ATP5MJ, PSMD2,
CLEC2B, MTRF1, ZNF669, DCPH1, TK1, KCNH6, SEC24C, GCSH, RPS4X, PJA2, GIT1, ZNF230, LARP4, YBX3, ANKRD31, KPNA6, C2CD2L, MBIP, SRP14, TBCB, YTHDF2, TSC1, PNN, AAMDC, MRPL9,
PPP1R3C, WDR73, METTL2A, FAIM, YIPF1, FST, CXCL1, NT5C2, LRRC40, PKIA, TMX2, BRWD1, CELF1, NELL2, CCDC186, GSTP1, RPS21, MAX, SEMA4C, RPL39, PIWIL4, EIF4A2, RBM38, STXBP3, SACK1A,
CPTP, SNRPD3, SPATA31A1, GRIA1, TUBA1A, LARS1, GLMP, HMX1, HNRNPH2, H1-10, PAPPA, RPL26L1, GHITM, PGAP3, KLRC2, GABBR2, CFAP97D1, POC1B, SDCBP, CIZ1, TSEN34, TECRL, SLC4A1, SSR2, CAPRIN2,
SLC2A3, MRPL20, ZYX, EML2, PRICKLE2, SPIDR, EPB41L2, KIF20A, IL6, MAST2, CALU, POLB, ESRRA, ADAM12, PPP6R2, GOLM1, EI24, SND1, ABRACL, NQO1, SZRD1, FKBP4, PCNX4, KCNG4, RIOX2,
RBM34, CPT1B, KLF5, RPRD2, GSPT1, PGAP2, GNL1, IQSEC1, CDCA8, ANKRD16, KDM6B, FKBP8, LRPPRC, POLR3K, DCLK3, HPS5, RHOBTB1, TCF7L1, CIAO2B, RNF103, NAA60, RRAS, PTOV1, CELF3, LRP12,
FGFR1, TOB1, LZTS3, PRKAR1A, OTOF, TMEM243, GRM4, DKK3, SYCN, ITGA5, DNAJC4, ELK3, APOOL, KLHL5, G6PC3, UBXN1, ATOX1, SAMM50, SERPINF1, SHISA3, PIH1D1, EIF3K, HNRNPH1, PXDN, APBB1,
MACROD1, DUSP14, ZNF768, CFAP43, RBMXL3, PIWIL1, SOD1, CLPP, HSPE1, TMEM127, THOC3, TRAF4, SPINT2, COX15, CDH2, CHLSN, ADM, RPN1, ARL6IP4, COL16A1, SYT4, SH3PXD2A, RNF10, TMEM150A, PNKP,
ADAMTS18, CLNK, NAGK, STRN4, SMS, KAT8, GSTK1, ZNF76, PSENEN, CD53, CASC3, RNASEH1, NFE2L1, NBEA, AGBL3, GUSB, PLTP, EEA1, ULK4, AK5, PAFAH1B1, SFSWAP, EPCAM, CCT8, CLDND1,
ANPEP, AKAP13, RPL32, SRRM1, MYL6B, FBXO7, RNPEPL1, PRDX1, RTRAF, IKZF1, MLX, RANBP9, CCNP, DST, GMPS, MPC2, EIF2S2, MAP2K3, TIMM8B, UGP2, NR3C1, SLC20A1, LMBR1L, IK, NACA,
HES1, PRCP, CFDP1, PPM1A, CASP9, CCT4, CTBP2, RABEPK, LRP1, RPL4, PON2, SYNPO, FAM114A1, KRR1, IFNK, RPS26, TSR3, B3GNT4, RPL22, CNTN4, COPG1, SF3B3, DBP, NBN, MRPL11,
GNL3, CENPF, RDX, SQSTM1, HLTF, PTGS2, NPDC1, AKAP12, AMT, EOLA1, TMX4, CYTH2, PLAAT4, ATOH8, MYL6, NDUFA12, LAPTM4B, SMG5, PLEKHG6, SAFB2, PIP4K2A, PPIH, IL33, OR2H1, TMEM230,
TMEM128, NCAPD3, NDUFB2, MANEA, MRPS7, ACO1, RMDN2, VPS26B, TTC38, RNF4, MYO18B, COPB2, CFAP45, GJA1, ZNF415, RIPOR3, FOXJ3, SH3KBP1, INF2, ATP5PF, FKBP11, GSTM3, LHX8, ARCN1, PTX3,
SNX1, RPL28, PHF3, SIGMAR1, NUBP2, BCLAF1, AGFG1, NINL, TYK2, ALDOC, SPTSSA, TIMM17B, MORF4L2, PTGIS, ABCA5, MAPKAPK2, ZNF512B, SLC25A51, NDUFS6, EIF3E, GOT1, F8A1, DCTN3, KHDRBS1, MYH4,
RERG, WLS, AKR1C3, EIF2B5, EEF1E1, VIM, FBXO9, SHISAL2B, FAM168A, P4HTM, ITGB1, PRICKLE1, BMAL1, RFTN1, DDIT4, ENTPD4, IL18, METTL26, TP53I11, PLCL2, GTF3C2, SSU72, TIMM9, MARK3, GTPBP1,
CKAP5, HNRNPUL1, CDH13, B2M, SPG11, RPS20, ARHGAP18, ZSCAN29, CMPK2, DDX55, ZNF688, EFTUD2, BASP1, RPS6KA2, DUS2, FOSL2, SH3BP5, HMX3, DDX39A, PJVK, LHFPL6, TFEB, MMP19, CSMD3, CXCR2,
DOP1A, MOSPD3, CDV3, ZC3H6, CCNG2, RPL30, SNX25, UBE2D3, MRPS5, ELOC, IGFBP6, SSR4, SLC25A11, NUDT1, RNPEP, SDHD, PSMD10, SNRNP40, TXNDC17, RPL24, ANKRD30B, SDHAF4, PDE12, SSX1, PPT1,
COL28A1, TRAPPC11, SPRED1, CEBPB, SKA2, MACROH2A2, SLC7A8, DNASE1L1, DDX19B, DSTN, ZBTB4, NUDT21, IL1R1, PHF10, RPS28, ASMTL, PSMD12, DECR2, PNISR, LMO2, NDST1, H2AC17, MYD88, CSNK1A1, PLEKHG5,
ALDH3A2, CCS, IGFBP7, OSBP, ZNF442, PILRB, AGO2, THBS2, PLAAT2, A1CF, DDA1, VDAC1, GTSF1L, PPP4R2, GDI2, AUP1, PARP8, REPIN1, SLC30A8, MYCBP2, GPC1, CD226, TDRD9, AAMP, DNMT1,
LYPLA1, CSTF2, PGLS, PTPN11, YWHAQ, CENPL, DHX16, TARS2, RANBP6, HEATR5A, ITGB4, GLUD2, ARPC4, RGS12, DMWD, GGH, ZNF554, APOO, ANXA5, BAIAP2, KCTD1, FSCN1, SMARCA4, MPP1, CBLL1,
NDUFB6, ST13, PSMB4, CNBP, ERGIC1, POFUT3, SUMO3, NET1, MRPL19, CA3, KLHL38, RASA4B, SLC30A9, SUMO1, APLP2, SUN1, DXO, IL1RAP, SPATA2L, ATRNL1, NCAPG, TBC1D2, GABPB2, TMEM134, AQP6,
EIF1B, FOLR2, RNF187, SLC5A12, TBC1D9B, LUZP1, SLC4A10, PSMB5, TMEM18, H6PD, TFPI, SPOP, TRAPPC12, FCF1, ANGEL1, CTDSP1, TBC1D22B, ABTB1, DDB1, RAPGEF3, DNAJC10, FAAP20, TSNAX, EOMES, LGR4,
LRRC47, UQCRQ, TKT, REEP4, TSPAN13, CLCC1, SAPCD1, G3BP1, RABGGTB, MED16, ERAP1, R3HDM2, BIRC2, GADD45B, NIPSNAP2, RHOT1, ATOSB, BOK, CAMLG, STEEP1, TRIM44, ZNF706, PAIP1, ATP13A4, APBA2
